Organism: Homo sapiens
Source: Probes & Drugs

Targets (5):
- BRD9 (bromodomain containing 9): biochemical pActivity 5.9
- BRD4 (bromodomain containing 4): biochemical pActivity 5.7
- LMNA (lamin A/C): biochemical pActivity 5.0
- CECR2 (CECR2 histone acetyl-lysine reader): biochemical pActivity 5.5
- CREBBP (CREB binding lysine acetyltransferase): biochemical pActivity 5.8

Compound: PD119777
